pallium
Mus musculus (genes given as human orthologs), Harmonizome dataset Allen Brain Atlas Adult Mouse Brain Tissue Gene Expression Profiles

Dorsal part (roof region) of the telencephalon[GO]. (Uber Anatomy Ontology, UBERON_0000203)

Set type: tissue
Association: gene-tissue associations by differential expression of gene across tissues
Measurement: gene expression by in situ hybridization

High expression (2):
- PSMC3 (proteasome 26S subunit, ATPase 3)
- EOMES (eomesodermin)

Low expression (146):
SLC9B2, SLC6A18, CABYR, PTPN18, ILDR1, HOXD10, GBX2, SLC67A1, PPP1R3A, POC1B, TAGLN2, DNAI7, IL18RAP, DSG3, PBX1, BIRC3, SLC24A1, ABCA13, ELF4, MIS18BP1, NPB, RHBG, MSTO1, CEACAM1, SLC26A1,
ZNF384, IRAK3, MYH7, ZDHHC12, GJD4, TAAR5, DTL, RYR3, TACR2, BPIFC, PRPF4, GJD3, C14orf39, MLANA, BNIPL, MOB3A, MEP1B, ATPSCKMT, KISS1R, A1BG, OR6S1, STK33, NRF1, R3HDML, GNAT2,
IRF6, SLC2A9, ZNF394, OXT, MYO15A, PBLD, IZUMO1, XPNPEP2, NGFR, PGLS, SLC28A3, ADAMTS3, SLC8B1, IL13RA2, SYCP3, IGSF23, NUP37, FFAR2, SAMD3, SPAST, TEKT4, HIGD1A, LY6G5B, EPPIN-WFDC6, CLEC4M,
GLYAT, RNF152, LRRC18, PRSS41, SLC22A15, CREBZF, WDR72, ANKRD65, GP2, AIF1, IFNK, UBXN10, RLIG1, ATP2C1, PNMA3, STPG4, ITGAE, PRPS1L1, SMIM5, CLDND2, OR4C3, KLRD1, ARL9, CDK5, TBC1D25,
TUBE1, APLN, DENND6A, CLCA4, MZT1, GGN, EPHX3, HCAR2, ICAM1, KDELR2, LRRC52, SLC25A43, IL33R, RPL12, DAPL1, ZNF551, BLOC1S4, ARHGAP28, AWAT1, SNX22, CATSPERG, CAST, GPR55, RHCG, STIL,
HDAC10, CORIN, RTEL1, NR1H3, WDR64, CNOT6, MRGPRD, GJB3, TAF4B, LRRC72, MIA, TMEM207, CPT1A, VPS51, HMX1, UCN3, PARD6G, AXDND1, CCT8L2, EVA1B, DPY19L2
